Organism: Homo sapiens
Source: Probes & Drugs

Targets (10):
- ALDH1A1 (aldehyde dehydrogenase 1 family member A1): biochemical pActivity 4.65
- GFER (growth factor, augmenter of liver regeneration): biochemical pActivity 6.29
- MAPT (microtubule associated protein tau): biochemical pActivity 5.05
- FFP: biochemical pActivity 4.6
- POLB (DNA polymerase beta): biochemical pActivity 6.05
- MEN1 (menin 1): biochemical pActivity 4.55
- KMT2A (lysine methyltransferase 2A): biochemical pActivity 4.55
- TGR: biochemical pActivity 4.1
- LMNA (lamin A/C): biochemical pActivity 6.5
- FTL (ferritin light chain): biochemical pActivity 4.4

Compound: PD226531
